Gene list: PMC8310889-41392 2021 606 MOESM1 ESM.docx-4-FGFR3 FGFR3
Species: Homo sapiens
Database: Enrichr library Rummagene kinases
Study: PMC8310889
Set type: gene sets mined from supplementary tables of open-access papers
Resource: https://rummagene.com/

Genes (15):
FLT3 GATA1 GATA2 GATA3 GNAS HAVCR2 IDH1 IDH2 IKZF1 IL3RA IL7R IRF4 IRF6 JAK1 JAK2
